# lateral mesodermal cell differentiation

Organism: Sus scrofa
Source: Gene Ontology annotations
Aspect: biological process
Evidence codes: IEA electronic annotation

The process in which a relatively unspecialized cell acquires the specialized features of a lateral mesoderm cell.

Genes annotated directly (1):
- TAF10 (TATA-box binding protein associated factor 10): involved in, IEA

Identifier: GO:0048371
Synonyms: lateral mesoderm cell differentiation; lateral plate mesoderm cell differentiation; lateral plate mesodermal cell differentiation
Parent terms: is a mesodermal cell differentiation; part of lateral mesoderm formation
